Organism: Drosophila melanogaster
Source: FlyBase phenotype annotations (phenotypic class, or the anatomical structure affected)

Genes whose perturbation gives this phenotype (1):
- Cbp53E (Calbindin 53E): Cbp53E<Mi41> (third instar larval stage) PMID:26167908; Cbp53E<Mi22> (third instar larval stage) PMID:26167908

Phenotype: type III bouton
Bouton that displays medium size presynaptic swellings. In the larva, these boutons contain an insulin-like peptide.
Identifier: FBbt:00005841
Parent terms: is a NMJ bouton
